AMP kinase activity
Aspergillus nidulans FGSC A4, Gene Ontology annotations

Catalysis of the reaction: ATP + AMP = 2 ADP.

Identifier: GO:0004017
Synonyms: adenylate kinase activity
Parent terms: is a nucleoside monophosphate kinase activity
Aspect: molecular function
Evidence codes: IBA biological aspect of ancestor; IDA direct assay; IEA electronic annotation

Genes annotated directly (5):
- ANIA_03619 (MRX complex DNA-binding subunit): enables, IEA
- ANIA_00556 (MRX complex nuclease subunit): contributes to, IEA
- ANIA_00259 (adenylate kinase ADK2): enables, IDA PMID:2040420; IBA; IEA
- adk1 (adenylate kinase ADK1): enables, IDA PMID:2040420; IBA; IEA
- ANIA_08860 (nucleoside triphosphates FAP7): enables, IBA; IEA
